# Lung V2 (HLCA)-ann Finest level-Myofibroblasts

Organism: Homo sapiens
Source: Enrichr library Azimuth 2023
Set type: marker genes of a cell type
Resource: https://azimuth.hubmapconsortium.org/

Genes (9):
- MT1X (metallothionein 1X)
- TAGLN (transgelin)
- PRELP (proline and arginine rich end leucine rich repeat protein)
- CCN2 (cellular communication network factor 2)
- CCN1 (cellular communication network factor 1)
- IGFBP5 (insulin like growth factor binding protein 5)
- TPM2 (tropomyosin 2)
- SPARCL1 (SPARC like 1)
- GPX3 (glutathione peroxidase 3)
